GO term: EFF-1 complex
Species: Caenorhabditis elegans
Database: Gene Ontology annotations
Description: A trimeric cell-cell fusion complex that serves as a scaffold for zippering up the extracellular domains, bringing the transmembrane segments into close proximity such that they can continue zippering within the two membranes into one. Two prefusion monomers cluster at the surface of adjacent cells. Parallel EFF-1 interactions occur across cells and a third monomer, which can come from either cell, adds on to make an intermediate, extended trimer.
Identifier: GO:1990392
Parent terms: is a plasma membrane protein complex
Aspect: cellular component
Evidence codes: IPI physical interaction

Genes annotated directly (1):
- eff-1 (Protein kinase domain-containing protein): part of, IPI PMID:24725407
